GO term: protein binding (part 3 of 3)
Species: Schizosaccharomyces pombe
Database: Gene Ontology annotations
Description: Binding to a protein.
Identifier: GO:0005515
Synonyms: protein amino acid binding
Parent terms: is a binding
Child terms with annotated genes: SNARE binding (21); G-protein alpha-subunit binding (1); signaling receptor binding (1); calmodulin binding (9); cytoskeletal protein binding (85); transcription factor binding (10); enzyme binding (97); protein domain specific binding (3); clathrin binding (12); cyclin binding (1); heat shock protein binding (31); translation initiation factor binding (9); ubiquitin-like protein binding (27); histone binding (34); identical protein binding (24); ATP-dependent protein binding (1); phosphatidylinositol 3-kinase binding (1); dynein light chain binding (1); dynein heavy chain binding (2); dynein intermediate chain binding (3); protein dimerization activity (55); cell adhesion molecule binding (2); protein kinase A binding (1); protein-folding chaperone binding (30); phosphoprotein binding (2); misfolded protein binding (4); dynein light intermediate chain binding (1); translation elongation factor binding (1); 14-3-3 protein binding (2); cullin family protein binding (4); modification-dependent protein binding (16)
Aspect: molecular function
Evidence codes: EXP inferred from experiment; IPI physical interaction

Genes annotated directly, continued:
- rng8: enables, IPI with rng9 PMID:24798735
- vps38: enables, IPI with atg6 PMID:31941401
- myh1: enables, IPI with rad1 PMID:15533944; IPI with hus1 PMID:15533944; IPI with apn2 PMID:24559510; IPI with apn2 (part of base-excision repair) PMID:24559510
- pof12: enables, IPI with skp1 PMID:15147268
- ams1: enables, IPI with nbr1 PMID:34169534
- cdr1: enables, IPI with nif1 PMID:9135149
- mid1: enables, IPI with clp1 PMID:18378776; IPI with gef2 PMID:30853434; IPI with cdr2 PMID:30853434; IPI with myo2 PMID:31243991; 1 more
- cbs2: enables, IPI with amk2 PMID:17289942
- mkh1: enables, IPI with pek1 PMID:10591634
- tfx1: enables, IPI with tsn1 PMID:20081200
- hip1: enables, IPI with slm9 PMID:15121850; IPI with slm9 PMID:16428807; IPI with hip3 PMID:16428807; IPI with asf1 PMID:18334479
- rep2: enables, IPI with res2 PMID:7588609
- res2: enables, IPI with cig2 PMID:11781565; IPI with cdc10 PMID:11781565; IPI with res1 PMID:11781565; IPI with nrm1 PMID:18682565; 4 more
- uba2: enables, IPI with rad60 PMID:19363481
- raf2: enables, IPI with UniProtKB:O94276 PMID:20211136; IPI with cdc20 PMID:21725325; IPI with mms19 PMID:21725325; IPI with mmi1 PMID:26670050
- ubc7: enables, IPI with cue1 PMID:31397327
- rad9: enables, IPI with rad4 PMID:15155581; IPI with rad4 PMID:24074952
- rad26: enables, IPI with rad3 PMID:10559981
- rad51: enables, IPI with rti1 PMID:11560889; IPI with rad52 PMID:11560889; IPI with rad54 PMID:11560889; IPI with ssb1 PMID:11600706; 17 more
- cdc5: enables, IPI with prp5 (occurs in spliceosomal complex) PMID:10409726; IPI with cwf5 (occurs in spliceosomal complex) PMID:10409726; IPI with cwf10 (occurs in spliceosomal complex) PMID:10409726; IPI with cwf2 (occurs in spliceosomal complex) PMID:10409726; 16 more
- cam2: enables, IPI with pik1 PMID:21693583
- lig4: enables, IPI with xrc4 PMID:24847916
- rpn2: enables, IPI with rpn10 PMID:12615927
- cuf1: enables, IPI with crm1 PMID:17384198
- wos2 (p23 chaperone protein wos2): enables, IPI with cdc2 PMID:10581266
- cdc12: enables, IPI with cdc15 PMID:12939254; IPI with act1 PMID:24115772; IPI with arp3 PMID:8978670
- rbx1: enables, IPI with skp1 PMID:12167173; IPI with cul1 PMID:25165823
- clr3: enables, IPI with ccq1 PMID:29216371
- rrp1: enables, IPI with rad51 PMID:34157114
- pof2: enables, IPI with skp1 PMID:15147268
- mdb1 (BRCT domain protein Mdb1): enables, IPI with hta1 (has input PR:000027566) PMID:24806815; IPI with mdb1 PMID:26160178
- pol1: enables, IPI with mcm6 (happens during mitotic S phase) PMID:11344166; IPI with trt1 (happens during mitotic S phase) PMID:12697806; IPI with trt1 (happens during mitotic G2 phase) PMID:12697806; IPI with mdm10 PMID:14766746; 3 more
- fft3: enables, IPI with spi1 PMID:18422602; IPI with spi1 (has input PR:000045536) PMID:18422602; IPI with sfc4 PMID:25798942
- sum2: enables, IPI with dcp2 PMID:22085934
- cdc25: enables, IPI with rad24 PMID:10523629; IPI with suc1 PMID:11812792; IPI with chk1 PMID:9278510; IPI with rad25 PMID:9774107; 1 more
- rpa12: enables, IPI with reb1 PMID:27035982
- spt16: enables, IPI with pob3 PMID:17614284; IPI with hhf1 PMID:18579787; IPI with hht1 PMID:18579787; IPI with hht3 PMID:18579787; 5 more
- atf1: enables, IPI with sty1 PMID:12080074; IPI with sty1 PMID:23695164; IPI with pcr1 PMID:7958849; IPI with atf1 PMID:8824587; 1 more
- nda2 (tubulin alpha 1): enables, IPI with mal3 PMID:22500803; IPI with mal3 PMID:29235477; IPI with cut7 PMID:30659798
- cut14: enables, IPI with cut3 PMID:12773391; IPI with cut3 PMID:9285594
- byr2: enables, IPI with ras1 PMID:11709167; IPI with ste4 PMID:12171939; IPI with ras1 PMID:16754851; IPI with ras1 PMID:7923372; 5 more
- prp19: enables, IPI with UniProtKB:O14097 PMID:21386897; IPI with UniProtKB:O43071 PMID:21386897; IPI with UniProtKB:O74517 PMID:21386897; IPI with dre4 PMID:21386897; 1 more
- ubc4 (ubiquitin-conjugating enzyme Ubc4): enables, IPI with uba1 PMID:23416107
- leo1: enables, IPI with prf1 PMID:32366382
- wis4: enables, IPI with win1 PMID:23389634
- brx1: enables, IPI with ebp2 PMID:26122634
- cdc15 (F-BAR domain protein Cdc15): enables, IPI with cdc12 PMID:12939254; IPI with myo1 PMID:12939254; IPI with UniProtKB:O74338 PMID:19474789; IPI with rng2 PMID:23615450; 6 more
- rrn10: enables, IPI with spp27 PMID:12490702
- pck2: enables, IPI with rho1 PMID:10651902
- nse1: enables, IPI with smc5 PMID:12966087; IPI with smc6 (occurs in Smc5-Smc6 complex) PMID:14701739; IPI with nse3 PMID:15331764; IPI with smc5 PMID:15331764; 11 more
- hub1: enables, IPI with snu66 PMID:15620657
- psc3: enables, IPI with mis4 PMID:24291789
- erg9: enables, IPI with pof14 PMID:17016471; IPI with pof14 (occurs in membrane) PMID:17016471
- ndc80: enables, IPI with nuf2 PMID:15728720; IPI with spc24 PMID:15728720; IPI with dis1 PMID:21256022; IPI with alp7 PMID:23427262
- apc13: enables, IPI with UniProtKB:O42839 (occurs in anaphase-promoting complex) PMID:12477395; IPI with apc15 (occurs in anaphase-promoting complex) PMID:12477395
- cdc4: enables, IPI with myo2 PMID:10364209
- nuf2: enables, IPI with alp7 (occurs in spindle) PMID:14742702; IPI with ndc80 PMID:15728720; IPI with alp7 (happens during meiotic prometaphase I) PMID:23770679; IPI with alp7 (occurs in spindle) PMID:23770679
- pmh1: enables, IPI with skp1 PMID:15555586; IPI with skp1 PMID:17016471
- ubc8: enables, IPI with uba1 PMID:23416107
- rng10: enables, IPI with rga7 PMID:27168121
- uaf2: enables, IPI with prp2 PMID:11686295; IPI with prp2 PMID:23695164; IPI with prp2 PMID:32958768; IPI with prp2 PMID:8657565
- rnc1: enables, IPI with sty1 (happens during cellular response to stress; part of negative regulation of p38MAPK cascade) PMID:31911490
- dlp1: enables, IPI with dps1 PMID:14519123; IPI with UniProtKB:P0AD57 PMID:20051244
- pli1: enables, IPI with pmt3 PMID:28552615
- mzt1: enables, IPI with alp6 PMID:24006493; IPI with UniProtKB:Q9USQ2 PMID:24006493
- ccp1: enables, IPI with mis16 PMID:27666591
- cph1: enables, IPI with clr6 PMID:17450151
- btb3: enables, IPI with cul3 PMID:14527422
- lid2: enables, IPI with raf1 PMID:18957202; IPI with set1 PMID:18957202
- rpn10: enables, IPI with cut9 PMID:12615927; IPI with rpn2 PMID:12615927; IPI with rpt2 PMID:12615927; IPI with rpn12 PMID:20739285; 1 more
- cdc6: enables, IPI with cdc1 PMID:15173383
- mat1-Mc: enables, IPI with ste11 PMID:9233811
- shk2: enables, IPI with cdc42 PMID:9660817
- myo1: enables, IPI with wsp1 PMID:12939254; IPI with cdc15 PMID:12939254; IPI with wsp1 PMID:16087707
- ins1: enables, IPI with hmg1 PMID:19041767
- mak2: enables, IPI with mak3 PMID:20919928
- spp27: enables, IPI with rrn10 PMID:12490702
- hht2: enables, IPI with spt16 PMID:18579787; IPI with swi6 PMID:29136238
- pat1: enables, IPI with cpc2 PMID:10805744; IPI with mei3 PMID:3357510; IPI with mei2 PMID:9062192
- ish1: enables, IPI with bis1 (occurs in nuclear envelope) PMID:11751918
- wdr8 (WD repeat-containing protein): enables, IPI with pkl1 PMID:25987607; IPI with msd1 PMID:25987607
- duc1: enables, IPI with scs2 PMID:39239853
- cut8: enables, IPI with UniProtKB:P40303 PMID:16096059; IPI with rpn12 PMID:16096059; IPI with mts4 PMID:16096059
- lkh1: enables, IPI with csx1 PMID:17612531
- ape4: enables, IPI with nbr1 PMID:34169534
- mmi1: enables, IPI with mei2 PMID:16823445; IPI with rna15 PMID:20512112; IPI with pab2 PMID:20512112; IPI with pla1 PMID:20512112; 8 more
- swi5: contributes to, IPI with rad51 PMID:16921379; IPI with dmc1 PMID:16921379; IPI with rad51 PMID:22405003 | enables, IPI with swi2 PMID:14663140; IPI with sfr1 PMID:14663140; IPI with sfr1 PMID:16921379; IPI with swi2 PMID:19750511; 5 more
- tas3: enables, IPI with ago1 PMID:14704433; IPI with chp1 PMID:14704433; IPI with ago1 PMID:17310250; IPI with ago1 PMID:17891150; 3 more
- skp1: enables, IPI with pof10 PMID:11820777; IPI with pof5 PMID:11820777; IPI with pof1 PMID:11820777; IPI with cul1 PMID:12167173; 32 more
- scd2: enables, IPI with cdc42 PMID:7923372; IPI with scd1 PMID:7923372
- psm1 (cohesin subunit Psm1): enables, IPI with psm3 PMID:12773391; IPI with psm3 PMID:26687354
- nup37: enables, IPI with ely5 PMID:22955883; IPI with nup120 PMID:22955883; IPI with nup120 PMID:23019579
- moa1: enables, IPI with rec8 PMID:16325576
- arp3: enables, IPI with cdc12 PMID:8978670
- mis4: enables, IPI with ssl3 PMID:16682348; IPI with psc3 (part of mitotic sister chromatid cohesion) PMID:24291789; IPI with UniProtKB:O13816 PMID:24291789; IPI with psm3 PMID:24291789
- cut3 (condensin complex SMC subunit Smc4): enables, IPI with cnd2 PMID:12000964; IPI with cut14 PMID:12773391; IPI with cti1 PMID:15148393; IPI with UniProtKB:O74469 PMID:15148393; 2 more
- ccq1: enables, IPI with UniProtKB:O14246 PMID:22101932; IPI with est1 PMID:22101932; IPI with tpz1 PMID:25330395; IPI with tpz1 PMID:27253066; 4 more
- cdc48: enables, IPI with rbd2 PMID:27655872
- pom1 (DYRK family cell polarity protein kinase Pom1): enables, IPI with cdc42 PMID:18328707; IPI with rga4 PMID:18328707; IPI with cdr2 PMID:19474792; IPI with tea4 PMID:21703453; 2 more
- pch1: enables, IPI with cdk9 PMID:12475973; IPI with cdk9 PMID:12904290; IPI with UniProtKB:O74880 PMID:17332744; IPI with cdk9 PMID:17332744; 2 more
- ssp2: enables, IPI with amk2 PMID:17289942
- scd1: enables, IPI with int6 PMID:12553909; IPI with ras1 PMID:7923372; IPI with scd2 PMID:7923372
- rfc1: enables, IPI with cdc24 PMID:9891039
- mre11: enables, IPI with nbs1 PMID:12944481; IPI with nbs1 PMID:12944482; IPI with nbs1 PMID:18854158; IPI with nbs1 PMID:21441914; 3 more
- clr4: enables, IPI with rik1 PMID:16024659; IPI with cul4 PMID:16127433; IPI with rik1 PMID:16127433; IPI with UniProtKB:O94276 PMID:20211136; 1 more
- cut20: enables, IPI with apc13 (occurs in anaphase-promoting complex) PMID:12477395
- cwf11: enables, IPI with cdc5 (occurs in spliceosomal complex) PMID:11884590
- taz1: enables, IPI with taz1 PMID:10606652; IPI with atg11 PMID:11270572; IPI with rap1 PMID:11676924; IPI with rif1 PMID:11676925; 5 more
- not2: enables, IPI with not3 PMID:26804377
- prp12: enables, IPI with prp11 PMID:22064476
- saf2 (splicing-associated factor Saf2): enables, IPI with prp19 PMID:21386897; IPI with dre4 PMID:21386897
- not3: enables, IPI with not1 PMID:26804377; IPI with not2 PMID:26804377
- mms19: enables, IPI with raf2 PMID:21725325
- gus1 (glutamate-tRNA ligase): enables, IPI with moc3 PMID:19502729
- suc22: enables, IPI with spd1 PMID:12695334; IPI with cdc22 PMID:24652833
- mob1: enables, IPI with sid2 PMID:10769201; IPI with pab1 PMID:20876564
- mhf2: enables, IPI with mhf1 PMID:28977643; EXP PMID:36537249
- ubc11: enables, IPI with uba1 PMID:23416107
- sgo1: enables, IPI with par1 (happens during meiotic anaphase I) PMID:16541025; IPI with par1 (happens during meiotic anaphase I; occurs in condensed chromosome, centromeric region; part of meiotic centromeric cohesion protection in anaphase I) PMID:16541025; IPI with par1 (occurs in chromosome, centromeric region) PMID:16541025; IPI with par1 (part of meiotic centromeric cohesion protection in anaphase I) PMID:18716626; 3 more
- med20: enables, IPI with med18 PMID:18310102; IPI with srb4 PMID:18310102; IPI with med18 PMID:23123849
- sfr1: contributes to, IPI with rad51 PMID:16921379; IPI with dmc1 PMID:16921379; IPI with rad51 PMID:22405003 | enables, IPI with rad51 PMID:14663140; IPI with swi5 PMID:14663140; IPI with swi5 PMID:16921379; IPI with rad51 PMID:16921379; 7 more
- hht3: enables, IPI with spt16 PMID:18579787; IPI with swi6 PMID:29136238
- mfr1: enables, IPI with mes1 PMID:21389117
- ssm4: enables, IPI with dhc1 PMID:15509865; IPI with dlc1 PMID:15509865; IPI with UniProtKB:O13290 PMID:15509865; IPI with mug5 PMID:25736293; 1 more
- cig2: enables, IPI with res2 (part of transcription by RNA polymerase II; part of regulation of mitotic cell cycle) PMID:11781565; IPI with res1 PMID:11781565; IPI with res2 PMID:11781565; IPI with UniProtKB:P87060 PMID:14970237; 2 more
- cut7: enables, IPI with mad1 PMID:26258632; IPI with nda2 PMID:30659798; IPI with nda3 PMID:30659798; IPI with atb2 PMID:30659798
- nrl1: enables, IPI with UniProtKB:O13799 PMID:24210919; IPI with cwf10 PMID:24210919
- mcm7: enables, IPI with UniProtKB:O94450 PMID:22036784
- spo15: enables, IPI with spo2 PMID:18367542
- lem2: enables, IPI with nur1 PMID:27451393; IPI with bqt4 PMID:29292846; IPI with bqt4 PMID:30462301
- hfl1: enables, IPI with atg8 (part of vacuole organization) PMID:30451685
- hrp3: enables, IPI with nap1 PMID:17510629; IPI with swi6 PMID:22990236
- hmg1: enables, IPI with ins1 PMID:19041767
- tpp1: enables, IPI with tps1 PMID:12153582; IPI with ntp1 PMID:12153582
- tif223: enables, IPI with tif224 PMID:26901872; IPI with tif225 PMID:26901872
- nup107: enables, IPI with nup131 PMID:11564755; IPI with nup132 PMID:11564755; IPI with nup131 PMID:15226438; IPI with nup132 PMID:15226438
- rpn12: enables, IPI with cut8 PMID:16096059; IPI with rpn10 PMID:20739285; IPI with rpn10 PMID:22906049
- hip3: enables, IPI with slm9 PMID:16428807; IPI with hip1 PMID:16428807
- pik3: enables, IPI with atg6 PMID:31941401; IPI with atg14 PMID:31941401; IPI with atg38 PMID:31941401
- suc1: enables, IPI with UniProtKB:P34112 PMID:10102987; IPI with suc1 PMID:11434772; IPI with cdc25 PMID:11812792; IPI with cdc2 PMID:2665944; 1 more
- lsm3: enables, IPI with lsm3 PMID:22615807; IPI with lsm2 PMID:22615807
- nif1: enables, IPI with cdr1 PMID:9135149
- pfd5: enables, IPI with byr1 PMID:11683500
- git5: enables, IPI with git11 PMID:11238401
- cwg2: enables, IPI with cwp1 PMID:9781874
- sgo2: enables, IPI with bir1 PMID:20739936
- swi10: enables, IPI with rad16 PMID:25203555
- rhb1: enables, IPI with tor2 PMID:17121544
- arp1: enables, IPI with mug5 PMID:25736293; IPI with jnm1 PMID:25736293
- rps2302: enables, IPI with ofd1 PMID:29083304; IPI with nro1 PMID:29083304
- seb1: enables, IPI with UniProtKB:O14459 PMID:12907709; IPI with pcf11 PMID:28367989
- cap1: enables, IPI with cyr1 PMID:1550959
- ams2: enables, IPI with teb1 PMID:27901072; IPI with ams2 PMID:27901072; IPI with dfp1 PMID:27901072
- uba1: enables, IPI with ubc13 PMID:23416107; IPI with ubc14 PMID:23416107; IPI with rhp6 PMID:23416107; IPI with ubc4 PMID:23416107; 3 more
- apn2: enables, IPI with myh1 PMID:24559510; IPI with myh1 (part of base-excision repair) PMID:24559510
- cce1: enables, IPI with cce1 PMID:11726496
- mim2: enables, IPI with atg43 PMID:33138913
- rpb4: enables, IPI with rpb7 PMID:10523639; IPI with fcp1 PMID:11839823; IPI with med8 PMID:19720063
- moe1: enables, IPI with mal3 PMID:11102508
- slp1: enables, IPI with mes1 PMID:15791259; IPI with cdc13 PMID:15791259; IPI with mes1 PMID:18331722; IPI with mes1 PMID:21389117; 3 more
- nup131: enables, IPI with nup107 PMID:11564755; IPI with nup107 PMID:15226438
- nup120: enables, IPI with nup37 PMID:22955883; IPI with ely5 PMID:22955883; IPI with UniProtKB:O36030 PMID:23019579
- cda1: enables, IPI with cda1 PMID:15862318; IPI with cda1 (part of ascospore wall assembly) PMID:15862318
- wat1: enables, IPI with prp2 PMID:11686295
- prp43: enables, IPI with ntr1 PMID:30467716
- dmc1 (RecA family recombinase DMC1): enables, IPI with sfr1 PMID:16921379; IPI with swi5 PMID:16921379; IPI with ssb1 PMID:24186976
- btb1: enables, IPI with cul3 PMID:14527422
- mcp6: enables, IPI with kms1 PMID:16111942; IPI with alp4 PMID:16111942
- nup124: enables, IPI with kap95 PMID:17615301; IPI with imp1 PMID:17615301; IPI with cut15 PMID:17615301
- sfc4: enables, IPI with fft3 PMID:25798942
- vps28: enables, IPI with plo1 PMID:25356547
- cgs1: enables, IPI with pka1 (happens during cellular response to glucose starvation) PMID:21869531; IPI with pka1 (happens during cellular response to glucose starvation) PMID:21879336
- cdc22 (ribonucleoside reductase large subunit Cdc22): enables, IPI with spd1 PMID:16317005; IPI with spd1 (part of dCDP biosynthetic process) PMID:16317005; IPI with suc22 PMID:24652833
- ntp1: enables, IPI with tpp1 PMID:12153582; IPI with ntp1 PMID:12153582; IPI with tps1 PMID:12153582
- rum1: enables, IPI with par1 PMID:32361273; IPI with cdc13 PMID:9303310; IPI with UniProtKB:P04551 PMID:9303310; IPI with UniProtKB:P10815 PMID:9303310; 3 more
- pof13: enables, IPI with skp1 PMID:15147268
- isu1: enables, IPI with isu1 PMID:11939799
- atg14: enables, IPI with atg6 PMID:31941401; IPI with pik3 PMID:31941401; IPI with vps15 PMID:31941401; IPI with atg38 PMID:31941401
- nro1: enables, IPI with ofd1 PMID:19158663; IPI with ofd1 PMID:21481773; IPI with ofd1 PMID:22017871; IPI with rps23 PMID:29083304; 2 more
- psm3: enables, IPI with psm1 PMID:12773391; IPI with mis4 PMID:24291789; IPI with psm1 PMID:26687354; IPI with rad21 PMID:26687354; 1 more
- jnm1 (dynactin complex subunit dynamitin): enables, IPI with ssm4 PMID:25736293; IPI with arp1 PMID:25736293
- nod1 (protein Nod1): enables, IPI with cdc15 PMID:23966468; IPI with gef2 PMID:23966468
- nse6: enables, IPI with smc5 PMID:16478984; IPI with nse5 PMID:16478984; IPI with smc6 PMID:16478984; IPI with UniProtKB:Q4PIR3 PMID:16478984; 5 more
- tup12: enables, IPI with pct1 PMID:12637515
- prf1: enables, IPI with tpr1 PMID:32366382; IPI with paf1 PMID:32366382; IPI with leo1 PMID:32366382
- pop2: enables, IPI with cdc18 PMID:10209119; IPI with UniProtKB:P87060 PMID:10209119; IPI with cul1 PMID:12167173; IPI with UniProtKB:P87060 PMID:12167173; 6 more
- rad16: enables, IPI with saw1 PMID:25203555; IPI with pxd1 PMID:25203555; IPI with UniProtKB:O94542 PMID:25203555; IPI with swi10 PMID:25203555
- swi1: enables, IPI with swi3 PMID:15367656; IPI with swi3 PMID:15509785; IPI with swi3 PMID:22952839
- skb15: enables, IPI with shk1 PMID:11389855
- ste11 (DNA-binding transcription factor Ste11): enables, IPI with spk1 PMID:15713656; IPI with mat1-Mc PMID:9233811
- map1 (DNA-binding transcription factor, MADS-box Map1): enables, IPI with mat2-Pc PMID:8668157
- par1: enables, IPI with sgo1 (happens during meiotic anaphase I) PMID:16541025; IPI with sgo1 (happens during meiotic anaphase I; occurs in condensed chromosome, centromeric region; part of meiotic centromeric cohesion protection in anaphase I) PMID:16541025; IPI with sgo1 (occurs in chromosome, centromeric region) PMID:16541025; IPI with sgo1 PMID:18716626; 5 more
- cdc2: enables, IPI with wos2 PMID:10581266; IPI with cdc13 PMID:1655416; IPI with cdc13 PMID:26131711; IPI with chk1 PMID:26131711; 5 more
- pob3 (histone H2A-H2B chaperone, FACT complex subunit Pob3): enables, IPI with spt16 PMID:17614284
- skb1: enables, IPI with shk1 PMID:8943016; IPI with skb1 PMID:8943016; IPI with shk1 PMID:9660817
- pka1: enables, IPI with cgs1 (happens during cellular response to glucose starvation) PMID:21869531; IPI with cgs1 (happens during cellular response to glucose starvation) PMID:21879336
- sec6: enables, IPI with sec10 PMID:11854409; IPI with exo70 PMID:11854409; IPI with sec8 PMID:11854409
- tip1: enables, IPI with tea2 PMID:15177031; IPI with tea1 PMID:15809031; IPI with peg1 PMID:16951255; IPI with tea1 PMID:16951255; 6 more
- srs2: enables, IPI with UniProtKB:O13600 PMID:16710300
- spp2: enables, IPI with spp1 PMID:14766746
- top2: enables, IPI with rrp2 PMID:28552615
- bhd1 (folliculin bhd1): enables, IPI with vma2 PMID:34805795
- mcb1 (mini-chromosome maintenance complex-binding protein mcb1): enables, IPI with mcm7 PMID:22036784; IPI with mcm4 PMID:22036784; IPI with UniProtKB:P41389 PMID:22036784; IPI with mcm6 PMID:22036784
- chp1 (heterochromatin (HP1) family chromodomain protein Chp1): enables, IPI with tas3 PMID:14704433; IPI with rik1 PMID:18345014; IPI with mlo3 PMID:21436456; IPI with tas3 PMID:22081013; 2 more
- sty1: enables, IPI with pyp2 PMID:10428959; IPI with sin1 PMID:10428959; IPI with cmk2 PMID:11886858; IPI with srk1 PMID:12080074; 11 more
- mei2: enables, IPI with mip1 PMID:10648609; IPI with rad24 PMID:10788621; IPI with rad24 PMID:11818066; IPI with mmi1 PMID:16823445; 2 more
- lsm8: enables, IPI with pof8 PMID:33378677
- crm1: enables, IPI with cuf1 PMID:17384198
- sdj1 (glyoxylase III Sdj1): enables, IPI with sdj1 PMID:26152728
- scs22 (VAMP/synaptobrevin-associated protein family protein): enables, IPI with epr1 PMID:32735772
- mto1 (gamma tubulin complex linker Mto1): enables, IPI with mto2 PMID:15800064; IPI with mto2 PMID:19001497; IPI with rsp1 PMID:30427751
- ell1: enables, IPI with eaf1 PMID:29032152; IPI with eaf1 PMID:29043956
- hhf3 (histone H4 h4.3): enables, IPI with spt16 PMID:18579787; IPI with mis16 PMID:31371524
- sap49: enables, IPI with prp11 PMID:22064476
- rpl3202: enables, IPI with sum3 PMID:19682301; IPI with cpc2 PMID:19682301
- prp2: enables, IPI with wat1 PMID:11686295; IPI with UniProtKB:Q09176 PMID:11686295; IPI with UniProtKB:Q09176 PMID:23695164; IPI with UniProtKB:Q09176 PMID:32958768; 1 more
- mod5: enables, IPI with tea3 PMID:16222337
- tif45 (translation initiation factor eIF4E tif45): enables, IPI with tif471 PMID:12581158
- teb1: enables, IPI with ams2 PMID:27901072
- get2 (GET complex subunit Get2): enables, IPI with kms1 PMID:14655046; IPI with sad1 PMID:14655046
- mcm5: enables, IPI with UniProtKB:O94450 PMID:22036784
- tef5: enables, IPI with tma19 PMID:25635048
- rad21: enables, IPI with psm3 PMID:26687354
- nrm1: enables, IPI with res2 PMID:18682565; IPI with cds1 PMID:18682565
- hhf2 (histone H4 h4.2): enables, IPI with spt16 PMID:18579787; IPI with mis16 PMID:31371524
- nup146: enables, IPI with mex67 PMID:14963046; IPI with dss1 PMID:15990877
- obr1: enables, IPI with htb1 PMID:12511578
- sid2: enables, IPI with mob1 PMID:10769201; IPI with pab1 PMID:20876564
- tea3 (cell end marker Tea3): enables, IPI with mod5 PMID:16222337; IPI with tea1 PMID:16222337; IPI with tea4 PMID:21703453
- saf5: enables, IPI with smd1 PMID:24298023; IPI with smd3 PMID:24298023
- paa1: enables, IPI with dis2 PMID:25487150; IPI with par1 PMID:25487150; IPI with pab1 PMID:25487150
- pst2: enables, IPI with alp13 PMID:12773392; IPI with prw1 (occurs in nucleus) PMID:12773392; IPI with clr6 (occurs in nucleus) PMID:12773392; IPI with alp13 PMID:17450151; 1 more
- sec8: enables, IPI with sec10 PMID:11854409; IPI with exo70 PMID:11854409; IPI with sec6 PMID:11854409
- bqt1: enables, IPI with bqt2 PMID:16615890; IPI with sad1 PMID:16615890; IPI with sad1 (occurs in nuclear envelope; occurs in nucleus; occurs in chromosome, telomeric region) PMID:16615890
- trt1: enables, IPI with est1 PMID:12676088; IPI with pol1 (happens during mitotic S phase) PMID:12697806; IPI with pol1 (happens during mitotic G2 phase) PMID:12697806; IPI with est1 PMID:18157152; 2 more
- rik1 (CLRC ubiquitin ligase complex WD repeat protein Rik1): enables, IPI with cul4 PMID:16024659; IPI with clr4 PMID:16024659; IPI with raf1 PMID:16024659; IPI with htb1 PMID:16024659; 7 more
- peg1: enables, IPI with tip1 PMID:16951255; IPI with mal3 PMID:16951255; IPI with ase1 PMID:18061564

Further genes annotated to more specific terms (290):
ppb1 aly1 jac1 sua7 aly3 vps54 bur6 nsk1 fsv1 rpb3 cfr1 rho4 hat1 set9 fim1 mdj1 trm112 alp1 wip1 eap1 ucp6 SPOM_SPBC16E9.02C psy1 tbf1 vps36
psi1 taf12 nap2 SPOM_SPAC1B3.02C alp16 hem13 acp1 tfa2 mge1 cdc73 mit1 arc4 ssz1 twf1 alp31 mug170 myp2 php3 vps901 cdc8 ric8 crn1 arp2 taf6 gga21
ssp1 taf3 msp1 pas1 sec67 ucp3 pep12 acp2 lsb4 ofd2 git7 chc1 tfg1 bos1 zuo1 dli1 vps1 cdc37 toa2 mug109 sec1 dpb4 get3 alp11 scj1
cdt1 tfg3 gpt1 apm3 cnb1 gfh1 spt2 spc25 ceg1 pan1 taf4 ufd1 tif302 vti1 SPOM_SPAC16E8.13 gyp1 grs1 gcs2 dsc5 gga22 sed5 swr1 hba1 php5 gle1
mgr3 ino80 mog1 ssr1 abo1 ssc1 dad1 tif303 fus1 kap109 bip1 apl1 mmb1 hse1 kap123 taf13 SPOM_SPAC25B8.08 rud3 ipa1 cdc31 rga3 rho5 yip5 cmk1 tim44
sds3 npg1 rlc1 rna1 tef103 ngl1 dpb3 sly1 dic1 hsp10 sec9 sst2 dep1 aip1 cdc3 gid1 apc11 erj5 nmd5 SPOM_SPCC63.13 dnm1 cts1 mtr10 ubx3 rtt106
vsl1 spt7 cns1 aly2 cnp20 gpa1 kap114 ssa1 map4 npl4 ucp7 SPOM_SPBPJ4664.02 bag102 tef102 ent3 sec63 vps16 sti1 tif212 arc2 arc1 abo2 lsb5 SPOM_SPBC3E7.11C apl2
vas2 spt3 taf9 SPOM_SPBC17A3.05C dph4 mbx1 hsp104 shd1 aha1 ptb1 rid1 rae1 vps52 esc1 bbc1 ssr2 gpd1 rpc19 SPOM_SPAC4G9.19 bun107 cnd1 syb1 rng3 end4 mbx2
tef101 cdd1 mcp60 taf1 mcp1 SPOM_SPAC6B12.13 dlc2 brf1 itt1 dcn1 clc1 tlg2 SPOM_SPAC644.13C sry1 abp1 sro7 taf11 dbl4 psl1 vam6 SPOM_SPBC1289.14 muk1 taf8 bet4 klp8
rho2 any2 rrn6 mot1 yip3 alp21 xdj1 ubx2 tlg1 nxt2 prz1 rqt3 dis3 dad3 sks2 tif5 mod21 SPOM_SPAC3F10.12C pdp1 gpd2 yaf9 bag101 mug14 vph1 SPOM_SPAC17C9.11C
hom2 rga6 pcf3 SPOM_SPAC1071.09C SPOM_SPBC557.05 mas5 rpb11 snf22 SPOM_SPAC4H3.01 sre2 sfb3 ain1 zpr1 arc3 sst4 gmf1 bud6 ucp8 kap113 adf1 maf1 pfd6 apl4 bub3 dsk2
tif306 rpc40 rtr1 rhn1 arc5 mud1 sec24 rod1 naa25 SPOM_SPBC1E8.02 ncb2 ent1 def1 yap18 snf21
